# ATP generation from poly-ADP-D-ribose

Organism: Bos taurus
Source: Gene Ontology annotations
Aspect: biological process
Evidence codes: IBA biological aspect of ancestor; IEA electronic annotation; ISS sequence or structural similarity

The process of generating ATP in the nucleus from poly-ADP-D-ribose. Nuclear ATP generation is required for extensive chromatin remodeling events that are energy-consuming.

Genes annotated directly (4):
- PARP1 (poly(ADP-ribose) polymerase 1): involved in, ISS
- NMNAT1 (nicotinamide nucleotide adenylyltransferase 1): involved in, ISS; IEA
- NUDT5 (nudix hydrolase 5): involved in, IEA
- PARG (poly(ADP-ribose) glycohydrolase): involved in, IBA; IEA; ISS

Identifier: GO:1990966
Parent terms: is a macromolecule metabolic process; is a ATP metabolic process
